Organism: Homo sapiens
Source: miEAA, NPInter mature

microRNAs (73):
- hsa-miR-101-3p
- hsa-miR-105-3p
- hsa-miR-1207-3p
- hsa-miR-1227-3p
- hsa-miR-1228-3p
- hsa-miR-1229-3p
- hsa-miR-1251-5p
- hsa-miR-126-3p
- hsa-miR-128-3p
- hsa-miR-1299
- hsa-miR-1323
- hsa-miR-153-3p
- hsa-miR-1537-3p
- hsa-miR-155-3p
- hsa-miR-15a-3p
- hsa-miR-1915-3p
- hsa-miR-202-3p
- hsa-miR-205-3p
- hsa-miR-2117
- hsa-miR-216a-3p
- hsa-miR-219a-5p
- hsa-miR-223-3p
- hsa-miR-25-3p
- hsa-miR-27a-3p
- hsa-miR-27b-3p
- hsa-miR-296-3p
- hsa-miR-299-3p
- hsa-miR-302c-3p
- hsa-miR-3121-3p
- hsa-miR-3126-3p
- hsa-miR-3143
- hsa-miR-3145-3p
- hsa-miR-3147
- hsa-miR-3148
- hsa-miR-3163
- hsa-miR-32-3p
- hsa-miR-329-3p
- hsa-miR-337-3p
- hsa-miR-33a-3p
- hsa-miR-362-3p
- hsa-miR-363-3p
- hsa-miR-367-3p
- hsa-miR-3681-3p
- hsa-miR-370-3p
- hsa-miR-371a-3p
- hsa-miR-373-3p
- hsa-miR-384
- hsa-miR-4251
- hsa-miR-448
- hsa-miR-452-3p
- hsa-miR-488-3p
- hsa-miR-495-3p
- hsa-miR-497-3p
- hsa-miR-513c-5p
- hsa-miR-514b-3p
- hsa-miR-543
- hsa-miR-548a-5p
- hsa-miR-548l
- hsa-miR-548o-3p
- hsa-miR-549a-3p
- hsa-miR-551b-3p
- hsa-miR-561-3p
- hsa-miR-570-3p
- hsa-miR-588
- hsa-miR-616-3p
- hsa-miR-629-3p
- hsa-miR-664a-3p
- hsa-miR-765
- hsa-miR-888-3p
- hsa-miR-9-3p
- hsa-miR-92a-1-5p
- hsa-miR-92b-3p
- hsa-miR-944

microRNA set: NAA50
